Organism: Homo sapiens
Source: Enrichr library Cancer Cell Line Encyclopedia
Set type: genes highly expressed in a cancer cell line relative to other lines
Resource: https://portals.broadinstitute.org/ccle/home

Genes (369):
CD74, FPGS, MAP1S, E2F2, PLCH1, SF1, KDM8, WAS, MYO1F, DRAXIN, MPEG1, IL3RA, IRGM, MYO1G, BAHD1, RCSD1, LAIR1, TTC7A, IGLV4-3, C19orf81, ACTL9, BACH2, TOP3B, CD79A, SUN2,
RERE, BORCS6, CD72, LOC100507254, DENND6B, ST8SIA5, SMPD2, ROPN1L, TNFRSF13B, ACSS1, RAG1, TMEM121, SCAF1, LOC100505735, NIBAN3, ZNF672, RGS12, TNNI2, MYO9B, PPP1R9B, CIITA, TEC, SLC7A3, RAD51, SCML4,
HLA-DOA, ZBTB45, UTS2, INPP5D, SH2D3C, TNF, LOC100130458, ICOSLG, SBF1, S1PR4, CTBP1, USF2, TNFRSF13C, LINC02909, UBTF, SPAG6, CCND3, MED9, MEF2C, CA5B, MRTFA, LILRA2, ANKLE1, LY86, LOC100506585,
PIK3CD, LIMD2, CCR7, CD22, SUV39H1, PENK, KCNJ2-AS1, PRF1, LOC338739, ACAP1, SIRT6, TAPT1, NLRC3, CDKN2D, GBP4, FLJ32255, LDLRAP1, RNF220, PMCHL1, IL16, JAML, AMIGO3, DIAPH1, IGHV3-72, SPI1,
DNAJC4, ADGRE3, LOC728175, SLC6A3, RIPK3, PTK2B, PDE4A, RCBTB2, ZNF831, LOC643072, SIGLEC17P, MEFV, NUMA1, RAG2, LOC100129597, CD300A, EIPR1, LEF1, HLA-DMB, VAT1L, UBASH3B, HMHB1, PYM1, FCRL1, DERL3,
ITPKA, APBB1IP, GPR132, SPATA9, GLT1D1, LOC150051, PCDH10, ATXN2L, CIAO3, NOP53, ORAI3, GRK2, FCRLA, TBC1D10C, SEMA4D, GRAP, BANK1, ASF1B, SMG6, MED20, MTUS2, ZC3H18, IGHD, HIC1, GPR65,
ISM1, POLDIP3, NOTCH1, PVRIG, PSD4, GAS7, LGR5, DOT1L, CD52, NEIL1, ACRBP, LILRB4, IL17RA, GPRIN1, IGHV3-23, WDFY4, CARMIL2, RUNX2, FRMPD1, COL18A1-AS1, FGD2, LINC00324, LOC100130503, LOC730236, GRK6,
ARID5A, SPINK2, A1BG-AS1, GTPBP1, UBXN10, CHI3L2, CARD11, FMNL3, ZNF718, TTC21A, CCL25, RASD1, RFX1, HLA-DQA1, TTC38, DIRAS1, CD38, LRFN2, ZNF687, LOC100505624, CCDC61, YPEL1, GCSAM, BCAS4, THBS4,
FGD3, PPP1R16B, SKIDA1, RAB37, CDPF1, PPP1CA, SEPTIN1, SMIM24, ABHD16B, HOXA6, AFF3, CD19, ZNF101, RASAL3, SDK2, KAZALD1, FLT3, SASH3, PARP15, HTR1F, NFKB1, SNCB, VPREB3, APOBR, GPSM3,
LINGO3, CYTH4, LRRC8C-DT, CFAP73, C16orf86, CARHSP1, CD7, ADGRD1, ABTB1, HOXA11, ANGPTL6, UBAC2-AS1, MEF2D, CCM2, NOG, IRF2, CLECL1, MUM1, RUBCNL, MAN1C1, LOC100130581, ARL11, ARMC5, LOC100505697, PATZ1,
CDK9, HSH2D, HOXA11-AS, DYSF, PIK3R5, ARHGAP9, PAOX, H4C6, H2AX, DAGLB, PRKD2, PNMA8B, PTPRCAP, CYS1, SH3TC1, LOC100652904, SCARF1, PAX5, POLH, TP73, IGLL1, KDM1B, LTB, TMEM175, LOC100507391,
PKNOX1, NPPC, IKZF1, HOPX, KCNJ2, TBC1D14, CTC1, HCFC1, HVCN1, LOC100506983, LRCH4, HOXA7, MEIS1, UBA7, NFATC1, INPP5K, SPIB, CLIP2, LCK, GNG7, DCAF12, IGHM, COL19A1, MYO18B, MYO7B,
TCL1A, CLEC2D, SRCAP, CCDC97, MMP11, ZCCHC7, GRM4, FCMR, PLXNC1, NCR3, IL12RB2, CHERP, LOC100505947, SMARCB1, SGSM3, PFKL, SIT1, XPNPEP2, PCDH9, QRSL1, ANXA2R, AKNA, ZER1, TCF3, H3C7,
DTX1, LGALS9, GZMA, MAP3K1, ABHD17B, GINS3, LOC100505801, ITGAL, IGHV1-2, RUSF1, LAT2, MRAP, KCNK12, XYLT1, PDE6G, NPY, LTB4R2, LIPE, KLRC4, CIDEB, ARPP21, LOC100507043, ASB2, MOB3A, SHISAL2A,
VPREB1, NCF4, HLA-DPB1, FGD5, CLEC4A, LTA, LOC641518, GMIP, NKG7, GBGT1, NDRG4, NKD2, LSP1, APOBEC4, LTK, TUBA8, LOC100652888, LPAR5, CNPPD1

Set: KOPN8 HAEMATOPOIETIC AND LYMPHOID TISSUE
